mitotic chromosome condensation
Saccharomyces cerevisiae S288C, Gene Ontology annotations

The cell cycle process in which chromatin structure is compacted prior to and during mitosis in eukaryotic cells.

Identifier: GO:0007076
Parent terms: is a chromosome condensation; is a mitotic cell cycle process; part of mitotic sister chromatid segregation
Child terms with annotated genes: mitotic chromosome centromere condensation (1)
Aspect: biological process
Evidence codes: IBA biological aspect of ancestor; IEA electronic annotation; IMP mutant phenotype

Genes annotated directly (12):
- ECO1 (Eco1p): involved in, IMP PMID:19948494
- PDS5 (sister chromatid cohesion factor PDS5): involved in, IMP PMID:11062262
- TOP1 (DNA topoisomerase 1): involved in, IMP PMID:8895658
- YCG1 (condensin subunit YCG1): involved in, IMP PMID:11864994; IEA; IBA
- BRN1 (condensin subunit BRN1): involved in, IMP PMID:10749931; IMP PMID:10811823; IMP PMID:7698648; IEA; 1 more
- MCD1 (kleisin alpha): involved in, IMP PMID:9335334
- SMC2 (condensin subunit SMC2): involved in, IMP PMID:10811823; IBA
- YCS4 (condensin subunit YCS4): involved in, IMP PMID:11854418; IMP PMID:11864994; IEA; IBA
- SCC4 (cohesin-loading factor complex subunit SCC4): involved in, IMP PMID:18708580
- SCC2 (cohesin-loading factor complex subunit SCC2): involved in, IMP PMID:18708580; IMP PMID:19948494
- ADY3 (Ady3p): involved in, IBA
- SMC4 (condensin subunit SMC4): involved in, IMP PMID:10811823; IBA

Further genes annotated to more specific terms (1):
CSM1
